resistance to chemicals: decreased (1,1'-azobis(N,N-dimethylformamide))
Saccharomyces cerevisiae S288C, Saccharomyces Genome Database phenotype annotations

Parent terms: is a resistance to chemicals: decreased

Genes whose perturbation gives this phenotype (85):
- LTV1 (ribosome biogenesis protein LTV1): null, homozygous diploid, increased sensitivity to reactive oxygen inducting conditions in the diamine treated null mutant PMID:42340369
- YOX1 (Yox1p): overexpression, systematic mutation set, exacerbates toxicity PMID:27693355
- GIS1 (histone demethylase GIS1): overexpression, systematic mutation set, exacerbates toxicity PMID:27693355
- PPZ1 (salt homeostasis regulator): overexpression, systematic mutation set, exacerbates toxicity PMID:27693355
- TCP1 (chaperonin-containing T-complex alpha subunit TCP1): overexpression, systematic mutation set, exacerbates toxicity PMID:27693355
- SPT21 (Spt21p): overexpression, systematic mutation set, exacerbates toxicity PMID:27693355
- RTT101 (cullin RTT101): overexpression, systematic mutation set, exacerbates toxicity PMID:27693355
- SQS1 (Sqs1p): overexpression, systematic mutation set, exacerbates toxicity PMID:27693355
- SLM1 (phosphatidylinositol 4,5-bisphosphate-binding protein): overexpression, systematic mutation set, exacerbates toxicity PMID:27693355
- DMA1 (ubiquitin-conjugating protein DMA1): overexpression, systematic mutation set, exacerbates toxicity PMID:27693355
- NFI1 (SUMO ligase NFI1): overexpression, systematic mutation set, exacerbates toxicity PMID:27693355
- GLR1 (glutathione-disulfide reductase GLR1): null, classical genetics PMID:16441666
- TPK3 (cAMP-dependent protein kinase catalytic subunit TPK3): overexpression, systematic mutation set, exacerbates toxicity PMID:27693355
- BAS1 (Bas1p): overexpression, systematic mutation set, exacerbates toxicity PMID:27693355
- MTL1 (Mtl1p): null, classical genetics PMID:15637049
- BIK1 (Bik1p): overexpression, systematic mutation set, exacerbates toxicity PMID:27693355
- ZWF1 (glucose-6-phosphate dehydrogenase): null, classical genetics PMID:19712762
- SOL1 (Sol1p): overexpression, systematic mutation set, exacerbates toxicity PMID:27693355
- MAP1 (methionine aminopeptidase MAP1): null, classical genetics PMID:20934449
- UBP12 (putative ubiquitin-specific protease UBP12): overexpression, systematic mutation set, exacerbates toxicity PMID:27693355
- YML082W (putative cystathionine gamma-synthase): overexpression, systematic mutation set, exacerbates toxicity PMID:27693355
- BEM3 (GTPase-activating protein BEM3): overexpression, systematic mutation set, exacerbates toxicity PMID:27693355
- KIP1 (Kip1p): overexpression, systematic mutation set, exacerbates toxicity PMID:27693355
- HEH2 (Heh2p): overexpression, systematic mutation set, exacerbates toxicity PMID:27693355
- SRS2 (DNA helicase SRS2): overexpression, systematic mutation set, exacerbates toxicity PMID:27693355
- MGA1 (Mga1p): overexpression, systematic mutation set, exacerbates toxicity PMID:27693355
- CDC5 (polo kinase CDC5): overexpression, systematic mutation set, exacerbates toxicity PMID:27693355
- SFI1 (Sfi1p): overexpression, systematic mutation set, exacerbates toxicity PMID:27693355
- IKS1 (protein kinase IKS1): overexpression, systematic mutation set, exacerbates toxicity PMID:27693355
- KAP95 (karyopherin beta): overexpression, systematic mutation set, exacerbates toxicity PMID:27693355
- VPS71 (Vps71p): null, classical genetics PMID:20934449
- RAP1 (DNA-binding transcription factor RAP1): overexpression, systematic mutation set, exacerbates toxicity PMID:27693355
- MNL2 (putative mannosidase MNL2): overexpression, systematic mutation set, exacerbates toxicity PMID:27693355
- URM1 (ubiquitin-related modifier URM1): null, classical genetics PMID:19145231
- WHI4 (Whi4p): overexpression, systematic mutation set, exacerbates toxicity PMID:27693355
- TEA1 (Tea1p): overexpression, systematic mutation set, exacerbates toxicity PMID:27693355
- BBP1 (Bbp1p): overexpression, systematic mutation set, exacerbates toxicity PMID:27693355
- KSP1 (putative serine/threonine protein kinase KSP1): overexpression, systematic mutation set, exacerbates toxicity PMID:27693355
- SPO23 (Spo23p): overexpression, systematic mutation set, exacerbates toxicity PMID:27693355
- SPT6 (chromatin-remodeling histone chaperone SPT6): overexpression, systematic mutation set, exacerbates toxicity PMID:27693355
- RLM1 (Rlm1p): overexpression, systematic mutation set, exacerbates toxicity PMID:27693355
- HSF1 (stress-responsive transcription factor HSF1): overexpression, systematic mutation set, exacerbates toxicity PMID:27693355
- KAR1 (Kar1p): overexpression, systematic mutation set, exacerbates toxicity PMID:27693355
- PDE2 (3',5'-cyclic-nucleotide phosphodiesterase PDE2): overexpression, systematic mutation set, exacerbates toxicity PMID:27693355
- PFU1 (Pfu1p): overexpression, systematic mutation set, exacerbates toxicity PMID:27693355
- HRD1 (E3 ubiquitin-protein ligase HRD1): overexpression, systematic mutation set, exacerbates toxicity PMID:27693355
- BOI2 (Boi2p): overexpression, systematic mutation set, exacerbates toxicity PMID:27693355
- VHR1 (Vhr1p): overexpression, systematic mutation set, exacerbates toxicity PMID:27693355
- ALY1 (Aly1p): overexpression, systematic mutation set, exacerbates toxicity PMID:27693355
- GTT2 (glutathione transferase GTT2): null, classical genetics PMID:16936141
- RHO2 (Rho family GTPase RHO2): overexpression, systematic mutation set, exacerbates toxicity PMID:27693355
- GTT1 (bifunctional glutathione transferase/peroxidase): null, classical genetics PMID:16936141
- GTO1 (omega-class glutathione transferase): null, classical genetics PMID:16936141
- MBR1 (Mbr1p): overexpression, systematic mutation set, exacerbates toxicity PMID:27693355
- SNF1 (AMP-activated serine/threonine-protein kinase catalytic subunit SNF1): null, classical genetics PMID:23472170
- SUM1 (Sum1p): overexpression, systematic mutation set, exacerbates toxicity PMID:27693355
- SKP2 (putative SCF ubiquitin ligase complex subunit SKP2): overexpression, systematic mutation set, exacerbates toxicity PMID:27693355
- SLI15 (Sli15p): overexpression, systematic mutation set, exacerbates toxicity PMID:27693355
- ALR2 (putative Mg(2+) transporter ALR2): overexpression, systematic mutation set, exacerbates toxicity PMID:27693355
- XRN1 (chromatin-binding exonuclease XRN1): overexpression, systematic mutation set, exacerbates toxicity PMID:27693355
- HMS1 (Hms1p): overexpression, systematic mutation set, exacerbates toxicity PMID:27693355
- CDC13 (telomere-binding protein CDC13): overexpression, systematic mutation set, exacerbates toxicity PMID:27693355
- NMD5 (Nmd5p): overexpression, systematic mutation set, exacerbates toxicity PMID:27693355
- CSC1 (Csc1p): overexpression, systematic mutation set, exacerbates toxicity PMID:27693355
- TRR1 (thioredoxin-disulfide reductase TRR1): null, classical genetics PMID:20934449
- SCD5 (Scd5p): overexpression, systematic mutation set, exacerbates toxicity PMID:27693355
- CLA4 (serine/threonine protein kinase CLA4): overexpression, systematic mutation set, exacerbates toxicity PMID:27693355
- ECM22 (Ecm22p): overexpression, systematic mutation set, exacerbates toxicity PMID:27693355
- MRS3 (Fe(2+) transporter): overexpression, systematic mutation set, exacerbates toxicity PMID:27693355
- BIM1 (microtubule-binding protein BIM1): overexpression, systematic mutation set, exacerbates toxicity PMID:27693355
- URC2 (Urc2p): overexpression, systematic mutation set, exacerbates toxicity PMID:27693355
- RSP5 (NEDD4 family E3 ubiquitin-protein ligase): overexpression, systematic mutation set, exacerbates toxicity PMID:27693355
- SED5 (t-SNARE syntaxin): overexpression, systematic mutation set, exacerbates toxicity PMID:27693355
- TOP1 (DNA topoisomerase 1): overexpression, systematic mutation set, exacerbates toxicity PMID:27693355
- SFB3 (Sfb3p): overexpression, systematic mutation set, exacerbates toxicity PMID:27693355
- LSB3 (Lsb3p): overexpression, systematic mutation set, exacerbates toxicity PMID:27693355
- ASH1 (DNA-binding transcription repressor ASH1): overexpression, systematic mutation set, exacerbates toxicity PMID:27693355
- STE5 (Ste5p): overexpression, systematic mutation set, exacerbates toxicity PMID:27693355
- STE20 (mitogen-activated protein kinase kinase kinase kinase STE20): overexpression, systematic mutation set, exacerbates toxicity PMID:27693355
- TUB2 (beta-tubulin): overexpression, systematic mutation set, exacerbates toxicity PMID:27693355
- STB5 (Stb5p): null, classical genetics PMID:19712762
- FKH2 (forkhead family transcription factor FKH2): overexpression, systematic mutation set, exacerbates toxicity PMID:27693355
- KAP123 (karyopherin KAP123): overexpression, systematic mutation set, exacerbates toxicity PMID:27693355
- TDA9 (Tda9p): overexpression, systematic mutation set, exacerbates toxicity PMID:27693355
- KIP3 (tubulin-dependent ATPase KIP3): overexpression, systematic mutation set, exacerbates toxicity PMID:27693355
